Relations of Homo sapiens PPTC7 in MSigDB transcription factor motif sets, through Pathway Commons

PPTC7 has its expression controlled by ESRRA; FOXA1; HNF4A; LMO2; MEF2A; NF1; NHLH1; NKX2-1; NR2F2; OR5I1; PPARA [PMID 19710929]; PPARG; SF1; TCF3; TFAP4; ZEB1.